GO term: extracellular region
Species: Saccharomyces cerevisiae S288C
Database: Gene Ontology annotations
Description: The space external to the outermost structure of a cell. For cells without external protective or external encapsulating structures this refers to space outside of the plasma membrane. This term covers the host cell environment outside an intracellular parasite.
Identifier: GO:0005576
Synonyms: extracellular
Parent terms: is a cellular anatomical structure
Child terms with annotated genes: external encapsulating structure (136); periplasmic space (16); extracellular organelle (2)
Aspect: cellular component
Evidence codes: EXP inferred from experiment; HDA high-throughput direct assay; IBA biological aspect of ancestor; IDA direct assay; IEA electronic annotation; IMP mutant phenotype; TAS traceable author statement

Genes annotated directly (36):
- MF(ALPHA)1 (Mf(Alpha)1p): located in, IDA PMID:776628; IEA
- MFA2 (mating pheromone a): located in, IDA PMID:2046670; IEA
- ACB1 (long-chain fatty acid transporter ACB1): located in, IDA PMID:20156967; IMP PMID:20156967
- SCW4 (putative family 17 glucosidase): located in, IDA PMID:19129178
- KHR1: is active in, IDA PMID:19130676
- PRC1 (carboxypeptidase C PRC1): located in, IDA PMID:17543868
- EXG1 (glucan 1,3-beta-glucosidase): is active in, IBA | located in, IDA PMID:19129178; IEA
- PGU1 (endo-polygalacturonase): is active in, IBA | located in, IDA PMID:10028181; IDA PMID:11935221
- PLB2 (lysophospholipase): is active in, IBA | located in, IDA PMID:10497163; IEA
- CIS3 (Cis3p): located in, IDA PMID:12702350; IDA PMID:19129178
- CSS2 (Css2p): located in, HDA PMID:26928762; IEA
- FLO11 (Flo11p): located in, IDA PMID:20619652
- PLB3 (lysophospholipase): is active in, IBA | located in, IDA PMID:10497163; IEA
- MFA1 (mating pheromone a): located in, IDA PMID:10022942; IEA
- YGP1 (Ygp1p): located in, IDA PMID:19129178; IEA
- SCW10 (putative family 17 glucosidase): located in, IDA PMID:19129178
- MF(ALPHA)2 (Mf(Alpha)2p): located in, TAS PMID:6339075; IEA
- PRY2 (sterol-binding protein): is active in, IBA | located in, IDA PMID:11935221; IEA
- KNH1 (Knh1p): is active in, IBA | located in, IDA PMID:8810042
- PRY1 (sterol-binding protein): is active in, IBA | located in, IDA PMID:11935221; IEA
- HSP150 (heat shock protein HSP150): located in, IDA PMID:19129178
- SUC2 (beta-fructofuranosidase SUC2): located in, IDA PMID:6341817; IEA
- TOS1 (Tos1p): located in, EXP PMID:11935221; EXP PMID:15781460; IEA
- ECM14 (putative metallocarboxypeptidase): is active in, IBA | located in, EXP PMID:33256608; IEA
- HPF1 (mannoprotein): located in, IDA PMID:11935221
- KRE9 (Kre9p): is active in, IBA | located in, IDA PMID:8413233
- APE2 (metallo-aminopeptidase): is active in, IBA | located in, IDA PMID:383482
- DSE2 (Dse2p): located in, IDA PMID:11935221
- CSS3 (Css3p): located in, HDA PMID:26928762; IEA
- CSS1 (Css1p): located in, HDA PMID:26928762; IEA
- BAR1 (aspartyl protease BAR1): located in, IDA PMID:3124102; IEA
- RNY1 (ribonuclease T2): is active in, IBA | located in, IDA PMID:11158587
- SMN1 (Smn1p): is active in, IDA PMID:35123996 | located in, IEA
- MSB2 (Msb2p): is active in, IBA | located in, IDA PMID:18591427
- PHO11 (acid phosphatase PHO11): located in, IDA PMID:8817921
- CTS1 (chitinase): is active in, IBA | located in, IDA PMID:19129178; IDA PMID:1918080; IEA

Genes annotated directly: located in, IEA (14):
- ASP3-1 (asparaginase ASP3-1)
- ASP3-2 (asparaginase ASP3-2)
- ASP3-3 (asparaginase ASP3-3)
- ASP3-4 (asparaginase ASP3-4)
- CPR2 (peptidylprolyl isomerase CPR2)
- DSE4 (endo-1,3(4)-beta-glucanase)
- PHO5 (acid phosphatase PHO5)
- PST2 (flavodoxin-like fold family protein)
- THI22 (putative phosphomethylpyrimidine kinase)
- TOH1 (Toh1p)
- YBL008W-A (uncharacterized protein)
- YBR200W-A (uncharacterized protein)
- YHL037C (uncharacterized protein)
- YOR389W (uncharacterized protein)

Genes annotated directly: is active in, IBA (11):
AAP1 CRH1 CRR1 EXG2 HKR1 PRB1 RRT12 SPO1 UTR2 YJL132W YSP3

Genes annotated directly: is active in, IBA | located in, IEA (4):
- PRY3 (Pry3p)
- SPR1 (glucan 1,3-beta-glucosidase)
- CTS2 (putative chitinase)
- PLB1 (lysophospholipase)

Further genes annotated to more specific terms (121):
ACF2 AFB1 AGA1 AGA2 ASP1 ATH1 BGL2 BRO1 BUD4 CCW12 CCW14 CCW22 CDC10 CDC11 CDC12 CDC3 CWP1 CWP2 DAN1 DAN4 DIA3 ECM33 EGT2 FBP1 FIG1
FIG2 FIT1 FIT2 FIT3 FKS1 FKS3 FLO1 FLO10 FLO5 FLO9 FUS3 GAS1 GAS2 GAS3 GAS4 GAS5 JSN1 KRE1 KSS1 LDS1 LDS2 MCD4 MKC7 NBA1 NCA3
NCW2 NFG1 NIS1 OSW1 PAU1 PAU10 PAU11 PAU12 PAU13 PAU14 PAU15 PAU16 PAU17 PAU18 PAU19 PAU2 PAU20 PAU21 PAU22 PAU23 PAU24 PAU3 PAU4 PAU5 PAU6
PAU8 PAU9 PHO12 PHO3 PIR1 PIR3 PIR5 PST1 RAX1 RAX2 RGA1 RHO1 RRT8 SAG1 SCW11 SED1 SHS1 SIM1 SPI1 SPO19 SPR2 SPR28 SPR3 SPS2 SRL1
SSA1 SSA2 SSP2 SUN4 SVS1 TDH1 TDH2 TDH3 TIP1 TIR1 TIR2 TIR3 TIR4 TOS6 UTH1 YNL190W YPS1 YPS3 YPS6 YPS7 ZPS1
